LRFN4 (Homo sapiens): relations recorded in curated interaction databases

LRFN4 interacts with ACBD3 (IntAct/BioGRID) [PMID 28514442, 33961781]; ADAMTSL4 (IntAct/BioGRID) [PMID 32296183]; AP1B1 (BioGRID) [PMID 26186194]; AP2A1 (BioGRID) [PMID 26186194]; AP2A2 (BioGRID) [PMID 26186194]; ATP5MC1 (IntAct/BioGRID) [PMID 28514442, 33961781]; BCAM (BioGRID) [PMID 33961781]; BMAL1 (IntAct/BioGRID) [PMID 28514442, 33961781]; BRME1 (BioGRID) [PMID 33961781]; CAD (IntAct) [PMID 22677168]; CAPN6 (IntAct/BioGRID) [PMID 28514442, 33961781]; CFTR (IntAct) [PMID 35156780]; CHSY3 (IntAct/BioGRID) [PMID 28514442]; CIP2A (IntAct/BioGRID) [PMID 28514442, 33961781]; CISD3 (IntAct/BioGRID) [PMID 28514442, 33961781]; CTNNAL1 (IntAct) [PMID 22677168]; CYSRT1 (IntAct/BioGRID) [PMID 32296183]; DDX1 (IntAct) [PMID 22677168]; DEPDC1 (IntAct/BioGRID) [PMID 28514442, 33961781]; DYNLL1 (IntAct/BioGRID) [PMID 28514442, 33961781]; DYNLL2 (IntAct/BioGRID) [PMID 28514442, 33961781]; FASN (IntAct) [PMID 22677168]; FBXO2 (BioGRID) [PMID 33961781]; FBXO46 (BioGRID) [PMID 26186194]; FBXO6 (BioGRID) [PMID 22268729].
LRFN4 interacts with GOPC (IntAct) [PMID 22677168]; HEATR3 (IntAct/BioGRID) [PMID 28514442]; HIP1R (IntAct/BioGRID) [PMID 28514442, 33961781]; HSPA1A (IntAct) [PMID 22677168]; HSPA1B (IntAct) [PMID 22677168]; HSPA8 (IntAct) [PMID 22677168]; HSPA9 (IntAct) [PMID 22677168]; HTR3D (IntAct/BioGRID) [PMID 28514442, 33961781]; KRTAP1-1 (IntAct/BioGRID) [PMID 32296183]; KRTAP1-3 (IntAct/BioGRID) [PMID 32296183]; KRTAP10-8 (IntAct/BioGRID) [PMID 32296183]; KRTAP6-2 (IntAct/BioGRID) [PMID 32296183]; LGALS1 (IntAct/BioGRID) [PMID 28514442, 33961781]; LINGO1 (IntAct/BioGRID) [PMID 28514442, 33961781]; LMBR1 (IntAct/BioGRID) [PMID 28514442, 33961781]; LNX1 (IntAct/BioGRID) [PMID 28514442]; LRFN1 (IntAct/BioGRID) [PMID 28514442]; LRFN2 (BioGRID) [PMID 33961781]; MAD2L2 (IntAct/BioGRID) [PMID 28514442, 33961781]; MAPT (IntAct) [PMID 26402096]; MPDZ (IntAct/BioGRID) [PMID 22677168, 33961781]; MYO18A (BioGRID) [PMID 26186194]; NBPF19 (BioGRID) [PMID 32296183]; NCK1 (IntAct/BioGRID) [PMID 22677168, 28514442, 33961781]; NCK2 (IntAct/BioGRID) [PMID 22677168, 28514442, 33961781].
LRFN4 interacts with NOTCH2NLA (IntAct/BioGRID) [PMID 25416956, 32296183]; NOTCH2NLC (IntAct) [PMID 32296183]; NSUN3 (IntAct/BioGRID) [PMID 28514442, 33961781]; P4HB (IntAct/BioGRID) [PMID 32296183]; PALS1 (IntAct) [PMID 22677168]; PATL1 (IntAct/BioGRID) [PMID 28514442, 33961781]; PI4KB (IntAct) [PMID 23572552]; PPP2CA (IntAct) [PMID 22677168]; PPP2CB (IntAct) [PMID 22677168]; PPP2R1A (IntAct) [PMID 22677168]; PRMT1 (IntAct) [PMID 22677168]; PTPN13 (IntAct) [PMID 22677168]; REPS1 (BioGRID) [PMID 26186194]; RIGI (BioGRID) [PMID 32513696]; RIMOC1 (IntAct/BioGRID) [PMID 28514442, 33961781]; SAMD4A (BioGRID) [PMID 33961781]; SLC27A3 (IntAct/BioGRID) [PMID 28514442]; SLITRK5 (IntAct/BioGRID) [PMID 28514442, 33961781]; SNX27 (IntAct/BioGRID) [PMID 22677168, 34315543]; SORBS3 (IntAct/BioGRID) [PMID 28514442, 33961781]; SPECC1L (BioGRID) [PMID 26186194]; TKTL2 (BioGRID) [PMID 33961781]; TMEM106A (BioGRID) [PMID 33961781]; TMEM39B (IntAct/BioGRID) [PMID 28514442, 33961781]; TRIP6 (IntAct/BioGRID) [PMID 28514442, 33961781].
LRFN4 interacts with USP25 (IntAct/BioGRID) [PMID 28514442, 33961781]; USP30 (IntAct/BioGRID) [PMID 28514442, 33961781]; UTRN (IntAct) [PMID 22677168]; VEGFB (BioGRID) [PMID 33961781]; WDR76 (BioGRID) [PMID 33961781]; YWHAB (IntAct/BioGRID) [PMID 22677168, 28514442, 33961781]; YWHAE (IntAct) [PMID 22677168]; YWHAG (IntAct/BioGRID) [PMID 22677168, 28514442, 33961781]; YWHAH (IntAct) [PMID 22677168]; YWHAQ (IntAct) [PMID 22677168]; YWHAZ (IntAct) [PMID 22677168]; ZSWIM2 (IntAct/BioGRID) [PMID 28514442, 33961781].